Organism: Mus musculus
Source: Alliance of Genome Resources disease annotations
Evidence codes: IEA electronic annotation; TAS traceable author statement

Associated genes (1):
- Man2b1 (mannosidase 2, alpha B1): implicated, TAS (Man2b1<tm1Psa>) PMID:16014715; TAS (Man2b1<tm1Psa>) PMID:10400983 | implicated via orthology, IEA based on MAN2B1 (Hsa)

Disease: alpha-mannosidosis
A lysosomal storage disease that has material basis in deficiency of the alpha-D-manosidase enzyme resulting in the impairment of cell function from a build up of complex sugars derived from glycoproteins in the lysosome.
Identifier: DOID:3413
Synonyms: alpha-D-mannosidosis; alpha mannosidase B deficiency; alpha-mannosidase deficiencies; alpha-mannosidase deficiency; alpha-Mannosidoses; alpha-mannosidosis, type I
Parent terms: is a Mannosidase Deficiency Diseases
